RHO-related retinopathy
Homo sapiens, GenCC gene-disease validity submissions

Identifier: MONDO:0700380

Genes (1):
- RHO (rhodopsin): definitive (semidominant, ClinGen) PMID:1302614 PMID:2137202
